Gene set: trpm4
Organism: Homo sapiens
Source: Harmonizome dataset GeneRIF Biological Term Annotations
Set type: biological term
Association: gene-biological term associations from literature-supported statements describing functions of genes
Measurement: association by literature curation
transient receptor potential cation channel, subfamily M, member 4. The protein encoded by this gene is a calcium-activated nonselective ion channel that mediates transport of monovalent cations across membranes, thereby depolarizing the membrane. The activity of the encoded protein increases with increasing intracellular calcium concentration, but this channel does not transport calcium. Two transcript variants encoding different isoforms have been found for this gene. [provided by RefSeq, Aug 2010] (NCBI Entrez Gene Database, 54795)

Genes (2):
- CTNNB1 (catenin beta 1)
- TRPM4 (transient receptor potential cation channel subfamily M member 4)
